Organism: Macaca mulatta
Source: Gene Ontology annotations
Aspect: molecular function
Evidence codes: IBA biological aspect of ancestor; IEA electronic annotation

Genes annotated directly (3):
- COLGALT1: enables, IBA; IEA
- COLGALT2: enables, IBA
- PLOD3 (procollagen-lysine,2-oxoglutarate 5-dioxygenase 3): enables, IEA

Shown not to apply (2):
- CERCAM (cerebral endothelial cell adhesion molecule): enables, IBA
- LOC717531: enables, IBA

GO term: procollagen galactosyltransferase activity
Catalysis of the reaction: UDP-galactose + procollagen 5-hydroxy-L-lysine = UDP + procollagen 5-(D-galactosyloxy)-L-lysine.
Identifier: GO:0050211
Parent terms: is a UDP-galactosyltransferase activity; is a catalytic activity, acting on a protein
